# siderophore metabolic process

Organism: Pseudomonas aeruginosa PAO1
Source: Gene Ontology annotations
Aspect: biological process
Evidence codes: IBA biological aspect of ancestor

The chemical reactions and pathways involving siderophores, low molecular weight Fe(III)-chelating substances made by aerobic or facultatively anaerobic bacteria, especially when growing under iron deficient conditions. The complexes of Fe(3+)-siderophores have very high stability constants and are taken up by specific transport systems by microorganisms; the subsequent release of iron requires enzymatic action.

Genes annotated directly (1):
- pcpS (4'-phosphopantetheinyl transferase): involved in, IBA

Further genes annotated to more specific terms (31):
- ambB (protein AmbB)
- ccmC (heme exporter protein CcmC)
- ccmF (cytochrome c-type biogenesis protein CcmF)
- fpvA (ferripyoverdine receptor)
- fur (ferric uptake regulation protein)
- opmQ (hypothetical protein)
- PA1221 (hypothetical protein)
- PA2393 (dipeptidase)
- PA2403 (hypothetical protein)
- PA2412 (hypothetical protein)
- PA4198 (acyl-CoA synthetase)
- PA5174 (beta-ketoacyl synthase)
- pchA (salicylate biosynthesis isochorismate synthase)
- pchB (isochorismate-pyruvate lyase)
- pchC (pyochelin biosynthetic protein PchC)
- pchD (2,3-dihydroxybenzoate-AMP ligase)
- pvcC (paerucumarin biosynthesis protein PvcC)
- pvdA (L-ornithine N5-oxygenase)
- pvdD (pyoverdine synthetase D)
- pvdE (pyoverdine biosynthesis protein PvdE)
- pvdF (pyoverdine synthetase F)
- pvdG (pyoverdine biosynthesis protein PvdG)
- pvdH (diaminobutyrate--2-oxoglutarate aminotransferase)
- pvdJ (pyoverdine biosynthesis protein PvdJ)
- pvdL (peptide synthase)
- pvdN (pyoverdine biosynthesis protein PvdN)
- pvdO (pyoverdine biosynthesis protein PvdO)
- pvdP (pyoverdine biosynthesis protein PvdP)
- pvdQ (acyl-homoserine lactone acylase PvdQ)
- pvdR (pyoverdine biosynthesis protein PvdR)
- pvdT (pyoverdine biosynthesis protein PvdT)

Identifier: GO:0009237
Synonyms: siderophore metabolism
Parent terms: is a secondary metabolic process
Child terms with annotated genes: siderophore biosynthetic process (32)
